Organism: Danio rerio
Source: FishEnrichr library GO Biological Process GeneRIF
Set type: genes linked to the term through PubMed papers that mention both

Genes (10):
gdnfa, tmem230a, dio3a, noctb, kdm6bb, dysf, slc1a2b, dll4, nocta, spi1b

Gene list: cellular modified amino acid catabolic process (GO:0042219)
